Organism: Homo sapiens
Source: Enrichr library GO Biological Process 2026
Set type: genes annotated to a Gene Ontology biological process
Resource: http://www.geneontology.org/

Genes (238):
ABL1, ABL2, ACER2, AKT1, AMBRA1, ATF6, ATG13, ATG14, ATG2A, ATM, ATP13A2, ATP6V0A1, ATP6V0A2, ATP6V0B, ATP6V0C, ATP6V0D1, ATP6V0D2, ATP6V0E1, ATP6V0E2, ATP6V1A, ATP6V1B1, ATP6V1B2, ATP6V1C1, ATP6V1C2, ATP6V1D,
ATP6V1E1, ATP6V1E2, ATP6V1G1, ATP6V1G2, ATP6V1H, BAD, BCL2, BCL2L1, BECN1, BMF, BNIP3, BOK, C9orf72, CAPN1, CAPNS1, CASP3, CCNY, CDK16, CDK5, CDK5R1, CISD2, CPTP, CTSA, CUL4A, CUL4B,
DAP, DAPK1, DAPK2, DAPK3, DAPL1, DCAF12, DCN, DDB1, DDIT3, DEPDC5, DEPP1, DEPTOR, DHRSX, DRAM1, DRAM2, EEF1A1, EEF1A2, EIF4E, EIF4G1, EIF4G2, EIF4G3, ENDOG, EP300, ERFE, ERN1,
EXOC1, EXOC4, EXOC7, EXOC8, FBXL2, FLCN, FOXK1, FOXK2, FOXO1, FOXO3, GAPDH, GBA1, GFAP, GOLGA2, GPR137, GPR137B, GSK3A, GSK3B, HAX1, HDAC6, HGF, HMGB1, HPSE, HSPB1, HTRA2,
IFI16, IFNB1, IFNG, IL10, IL10RA, IRGM, IRGQ, ITPR1, KAT5, KAT8, KDM4A, KEAP1, KIF25, KLHL22, LAMP3, LEP, LEPR, LRRK2, MAGEA3, MAGEA6, MAPK15, MAPK8, MAPT, MCL1, MEFV,
MET, MID2, MLST8, MTCL2, MTDH, MTMR8, MTMR9, MTOR, NEDD4, NPRL3, NUPR1, OPTN, ORMDL3, OSBPL7, PIK3C2A, PIK3C3, PIK3CB, PIK3R2, PIK3R4, PIM2, PINK1, PIP4K2A, PIP4K2B, PIP4K2C, PLEKHF1,
PLK2, PRKAA1, PRKAA2, PRKACA, PRKD1, PRKN, PSAP, PSMD14, PTPN22, RAB37, RAB39B, RAB8A, RASIP1, RBX1, RHEB, RMC1, RNF152, ROCK1, RPGR, RPTOR, RRAGA, RRAGB, RRAGC, RRAGD, RUBCN,
SETD2, SH3BP4, SH3GLB1, SIRT2, SLC35D3, SMCR8, SNX32, SNX5, SNX6, SQSTM1, STAT3, STK11, STK38L, SVIP, TAB2, TAB3, TBC1D14, TBK1, TFEB, TICAM1, TLK2, TMEM59, TP53INP1, TPCN1, TPCN2,
TPT1, TREM2, TRIB3, TRIM21, TRIM22, TRIM23, TRIM25, TRIM27, TRIM32, TRIM65, TRIM8, UBQLN1, UBQLN2, UBR4, UCHL1, UFL1, ULK1, ULK2, ULK3, USP10, USP13, USP20, UVRAG, VDAC1, VHL,
VPS26A, VPS26B, VPS29, VPS35, WAC, WASHC1, WDR24, WDR41, WDR6, WNK1, XBP1, ZC3H12A, ZKSCAN3

Gene set: Regulation of Autophagy (GO:0010506)
